Organism: Caenorhabditis elegans
Source: Gene Ontology annotations
Aspect: biological process
Evidence codes: IMP mutant phenotype

Genes annotated directly (1):
- npp-5 (Nuclear pore complex protein 5): involved in, IMP PMID:22238360

Further genes annotated to more specific terms (1):
rhy-1

GO term: regulation of cellular response to hypoxia
Any process that modulates the frequency, rate or extent of cellular response to hypoxia.
Identifier: GO:1900037
Synonyms: regulation of cellular response to hypoxic stress; regulation of cellular response to lowered oxygen tension
Parent terms: is a regulation of cellular response to stress
Regulates: regulates cellular response to hypoxia
Child terms with annotated genes: negative regulation of cellular response to hypoxia (1)
